Human rhinovirus A77 2A
Homo sapiens, Enrichr library Virus-Host PPI P-HIPSTer 2020

Set type: human proteins that interact, or are predicted to interact, with a virus or viral protein
Resource: http://phipster.org/

Genes (13):
ARHGEF4, SFN, YWHAB, YWHAG, YWHAH, YWHAZ, STAT1, YWHAE, BRCA1, GRB2, STAT3, SRC, YWHAQ
